microRNA set: NONMMUG000976
Species: Mus musculus
Database: miEAA, NPInter mature

microRNAs (7):
- mmu-miR-7002-3p
- mmu-miR-452-3p
- mmu-miR-199a-5p
- mmu-miR-199b-5p
- mmu-miR-144-3p
- mmu-miR-6901-5p
- mmu-miR-218-5p
